endometrial hyperplasia
Drosophila melanogaster, Alliance of Genome Resources disease annotations

An uterine benign neoplasm that is characterized by excessive proliferation of the cells of the endometrium.

Identifier: DOID:0080365
Synonyms: endometrial hyperplasias
Parent terms: is a uterine benign neoplasm; is a endometrial disease
Evidence codes: IEA electronic annotation

Associated genes (9):
- arm (armadillo): marker via orthology, IEA based on JUP (Hsa)
- CAH7 (Carbonic anhydrase 7): marker via orthology, IEA based on CA9 (Hsa)
- CAH9 (Carbonic anhydrase 9): marker via orthology, IEA based on CA9 (Hsa)
- Det (Deterin): marker via orthology, IEA based on BIRC5 (Hsa)
- Fak (Focal adhesion kinase): marker via orthology, IEA based on PTK2 (Hsa)
- Ras85D (Ras oncogene at 85D): implicated via orthology, IEA based on KRAS (Hsa)
- Skp2 (S-phase kinase-associated protein 2): marker via orthology, IEA based on SKP2 (Hsa)
- stg (string): marker via orthology, IEA based on CDC25B (Hsa), CDC25C (Hsa)
- twe (twine): marker via orthology, IEA based on CDC25B (Hsa)
